uterine disease
Homo sapiens, Alliance of Genome Resources disease annotations

A female reproductive system disease that is located in the uterus.

Identifier: DOID:345
Synonyms: uterine diseases
Parent terms: is a female reproductive system disease
Child terms with annotated genes: McKusick-Kaufman syndrome (1); endometritis (5); endometrial disease (201); adhesions of uterus (2); cervix disease (204); endometriosis of uterus (3); placenta disease (38); Uterine Neoplasms (333)
Further genes annotated only to more specific terms: 364
Evidence codes: IAGP association of genotype and phenotype; IDA direct assay; IEP expression pattern

Associated genes (5):
- FLT1 (fms related receptor tyrosine kinase 1): marker, IEP PMID:15823121
- NKX2-1 (NK2 homeobox 1): implicated, IDA PMID:17504987
- PDGFRA (platelet derived growth factor receptor alpha): marker, IEP PMID:17049587
- PGR (progesterone receptor): implicated, IAGP
- TERT (telomerase reverse transcriptase): marker, IEP PMID:17273731
